Organism: Homo sapiens
Source: ChEA3 tissue library, lung
Content: genes co-expressed with the factor in samples of this tissue

Co-expressed genes (300):
GRAMD4P3, ZNF611, KHDC1, CYP1A2, ZNF431, ZNF555, ZNF585A, ZNF347, PAAF1, ACBD7, ZNF675, A1BG, MPLKIP, AC092933.4, CRYBB2P1, ZNF793, ZNF283, AC016712.1, MTO1, ZNF568, C2orf81, ARID3B, MCPH1, SPATA31A7, YAF2,
LRRC57, ZNF665, EFCAB11, CEP43, ZNF585B, THAP6, ZNF430, CREG2, ZNF773, LYRM4, RP11-74M13.4, FABP2, SLC30A8, SERPINA10, ZNF99, PKD1L2, CMSS1, ZBTB8B, ZNF571, ART3, ALG9, FRMPD1, AC073333.1, ZNF396, CTC-281F24.3,
AGBL4, NPAT, ZNF726, LHFPL5, HELB, HCAR1, C12orf60, RP5-1000K24.2, METTL8, ZNF766, ESCO1, XKR9, CFAP97D1, ZCCHC9, ZNF529, CATSPERG, SLC13A5, RP11-566K19.12, ZNF169, ORC6, RP11-307A17.2, PIGP, CCDC150, GNL2, HYAL4,
RP11-382D8.5, MPV17L, FAM221A, ALG11, KIR3DX1, CLN3, CHCHD5, EIF4E, OPRD1, HINFP, AC110926.4, OPRM1, TBC1D32, ZFP14, USP29, EFCAB6, CLCN3P1, NANOG, RGMA, ZKSCAN3, DNAJC28, CCDC38, SPRYD4, ZNF788P, FBXW12,
TCF23, RILPL1, CHST12, ZNF549, DYNAP, XKR5, ZNF599, TCAF2, CCDC90B, RNFT2, DNTTIP2, RP1L1, TMEM192, MCF2L2, ZNF506, GYG2P1, ZNF527, ZNF844, PGBD2, PRSS27, TMPRSS12, AQP6, ZNF8, CYB5R5, NIBAN3,
POLR2J2, RP11-583F2.1, PRR19, DISP2, FRG1HP, RP11-286N22.8, MTRFR, SPC25, GLIPR1L2, TMC2, FAM47E, ZNF519, REDIC1, STRC, ANKLE1, KCNG4, SYNPO2L, TIAM2, RDH13, RP11-402K9.1, GTPBP10, CHP2, RP11-308D16.2, LYRM7, CA6,
TECRL, TPTE2P2, PACRGL, HOGA1, GPALPP1, ZNF785, UNC13C, AC004813.1, RP11-111M22.2, ZNF429, DMC1, SLC35E3, SLC22A25, GSG1, PPP5D1P, FRRS1L, FEM1A, SPATA6L, CCDC122, ASB11, RP11-749H20.3, MYO15A, RP11-483G21.3, METTL21A, AC109486.1,
EYS, ELOC, CCDC62, SLC4A1AP, CMC2, SNX29P2, GINS4, ZNF70, ATCAY, RPL29P25, PSMD9, RP11-231P20.2, TERF1, RPL3L, LRRTM4, AC009967.3, OR4A14P, C9orf85, ZNF480, ASPA, AP5S1, ZNF557, SLCO1A2, EML6, TAMM41,
SYT5, ORAI2, ZNF562, RP11-526A4.1, FBXO24, HDIP1, RPS6KA5, VWC2, FGGY, WDPCP, ZNF667, ZNF843, PABIR3, NQO2, GOSR1, MMS22L, RP11-226E21.4, AC008072.1, CATSPER2, PATE4, SLC14A2, EPPIN, LRCH3, ZNF426, MGAT4C,
ZNF850, CYB5R4, CTD-2206N4.4, CHRM5, PDE6A, PIGL, ABHD12B, AP002962.1, DNAJC24, MED9, RP11-484L7.2, PARP15, CFAP92, NOS2P3, CYP20A1, OR7E94P, ASB3, ARSG, AC008565.1, CDH8, TRIM73, DCDC1, CCDC169, SMYD4, CTD-2554C21.2,
CA5A, CYSLTR1, AACS, ACSM2A, EFCAB3, METTL6, POTEC, PLEKHD1, UTS2B, HAMP, HLA-L, ZNF445, IGFL4, YPEL1, INO80C, HTRA4, AIPL1, AC017081.1, AC017081.3, RP11-153M7.3, OPHN1, ZNF674, EPS15P1, HTN3, FER1L5,
RP1-76C18.1, RDH16, MSS51, SLFN12L, NME7, PCDHA4, C4orf36, ZNF234, TPH2, NXNL2, SAR1B, ABRAXAS1, HTN1, CA5B, ZNF493, MROH7, GADL1, KCNB1, RP5-1063M23.3, SHC4, GPRASP3, ANKRD20A3P, CCDC30, DPY19L2P2, PDE12

Transcription factor: ZFP82 (ZFP82 zinc finger protein)
